Organism: Aspergillus nidulans FGSC A4
Source: Gene Ontology annotations
Aspect: molecular function
Evidence codes: IBA biological aspect of ancestor; IEA electronic annotation

Genes annotated directly (1):
- ANIA_05361 (uncharacterized protein): enables, IBA; IEA

GO term: beta-glucuronidase activity
Catalysis of the reaction: a beta-D-glucuronoside + H2O = an alcohol + D-glucuronate.
Identifier: GO:0004566
Parent terms: is a glucuronidase activity
